abdominal 4 lateral monoscolopidial chordotonal organ lch1
Drosophila melanogaster, FlyBase phenotype annotations (phenotypic class, or the anatomical structure affected)

Any abdominal lateral monoscolopidial chordotonal organ lch1 (FBbt:00002823) that is part of some abdominal segment 4 (FBbt:00000025).

Identifier: FBbt:00002827
Parent terms: is a abdominal lateral monoscolopidial chordotonal organ lch1; part of larval abdominal segment 4

Genes whose perturbation gives this phenotype (2):
- lola (longitudinals lacking): lola<5D2> PMID:8050351; lola<2B13> PMID:8050351
- Nrg (Neuroglian): Nrg<l10> (heat sensitive) PMID:9058324
